Sick Sinus Syndrome
Homo sapiens, DisGeNET, all sources

UMLS: C0037052
Class: Disease or Syndrome

Score 0.3 or more (6):
MYH6, SCN5A, HCN4, POMC, CACNA1D, KCNJ5

Score 0.1 to 0.3 (22):
HCN1, CACNA1C, SCN10A, CACNA2D1, CACNB2, CALM2, KCND3, KCNJ8, PKP2, SCN1B, SCN2B, SLMAP, KCNE3, ABCC9, AKAP9, GNB5, GPD1L, KCNE5, RANGRF, TRPM4, SCN3B, SGO1

Score below 0.1, mostly text-mined (23):
MECP2, AGT, COL1A2, CCN2, FBN1, FGFR3, FN1, ICAM1, IGF1, IL6, LMNA, MEF2C, PDCD1, CCL2, TGFB1, THBS1, TTN, VCAM1, VEGFA, TBX18, HDAC4, TXN2, TRPM7
